microRNA set: cellular component disassembly involved in execution phase of apoptosis (GO:0006921)
Species: Homo sapiens
Database: miEAA, GO Annotations indirect mature

microRNAs (1):
- hsa-miR-331-3p
